Organism: Rattus norvegicus
Source: Alliance of Genome Resources disease annotations
Evidence codes: IEA electronic annotation

Associated genes (12):
- Comt (catechol-O-methyltransferase): implicated via orthology, IEA based on COMT (Hsa)
- Cyp2b1 (cytochrome P450, family 2, subfamily b, polypeptide 1): implicated via orthology, IEA based on CYP2B6 (Hsa)
- Cyp2b12 (cytochrome P450, family 2, subfamily b, polypeptide 12): implicated via orthology, IEA based on CYP2B6 (Hsa)
- Cyp2b14 (cytochrome P450, family 2, subfamily b, polypeptide 14): implicated via orthology, IEA based on CYP2B6 (Hsa)
- Cyp2b15 (cytochrome P450, family 2, subfamily b, polypeptide 15): implicated via orthology, IEA based on CYP2B6 (Hsa)
- Cyp2b2 (cytochrome P450, family 2, subfamily b, polypeptide 2): implicated via orthology, IEA based on CYP2B6 (Hsa)
- Cyp2b21 (cytochrome P450, family 2, subfamily b, polypeptide 21): implicated via orthology, IEA based on CYP2B6 (Hsa)
- Cyp2b3 (cytochrome P450, family 2, subfamily b, polypeptide 3): implicated via orthology, IEA based on CYP2B6 (Hsa)
- LOC103691092 (cytochrome P450 2B9-like): implicated via orthology, IEA based on CYP2B6 (Hsa)
- Oprk1 (opioid receptor, kappa 1): implicated via orthology, IEA based on OPRK1 (Hsa)
- Oprm1 (opioid receptor, mu 1): implicated via orthology, IEA based on OPRM1 (Hsa)
- Pnoc (prepronociceptin): implicated via orthology, IEA based on PNOC (Hsa)

Disease: neonatal abstinence syndrome
A withdrawal disorder that is characterized by a group of problems that occur in a newborn who was exposed to addictive illegal or prescription drugs while in the mother's womb or postnatally following the discontinuance of drug treatment.
Identifier: DOID:9828
Synonyms: drug withdrawal syndrome in newborn; Neonatal Abstinence Syndromes; Neonatal Passive Addiction; Neonatal Passive Addictions; Neonatal Substance Withdrawal; Neonatal Substance Withdrawals
Parent terms: is a withdrawal disorder; is a syndrome; is a substance-related disorder; is a Infant, Newborn, Diseases
